Set: gstm5
Organism: Homo sapiens
Source: Harmonizome dataset GeneRIF Biological Term Annotations
Set type: biological term
Association: gene-biological term associations from literature-supported statements describing functions of genes
Measurement: association by literature curation
glutathione S-transferase mu 5. Cytosolic and membrane-bound forms of glutathione S-transferase are encoded by two distinct supergene families. At present, eight distinct classes of the soluble cytoplasmic mammalian glutathione S-transferases have been identified: alpha, kappa, mu, omega, pi, sigma, theta and zeta. This gene encodes a glutathione S-transferase that belongs to the mu class. The mu class of enzymes functions in the detoxification of electrophilic compounds, including carcinogens, therapeutic drugs, environmental toxins and products of oxidative stress, by conjugation with glutathione. The genes encoding the mu class of enzymes are organized in a gene cluster on chromosome 1p13.3 and are known to be highly polymorphic. These genetic variations can change an individual's susceptibility to carcinogens and toxins as well as affect the toxicity and efficacy of certain drugs. Diversification of these genes has occurred in regions encoding substrate-binding domains, as well as in tissue expression patterns, to accommodate an increasing number of foreign compounds. [provided by RefSeq, Jul 2008] (NCBI Entrez Gene Database, 2949)

Genes (2):
GSTM5, GSTM1
